Organism: Homo sapiens
Source: Harmonizome dataset TISSUES Text-mining Tissue Protein Expression Evidence Scores
Set type: tissue
Association: protein-tissue associations from automated text-mining of biomedical literature
Measurement: association by text-mining

Genes (783):
AFP, SHH, MTHFR, PAX3, MTR, WNT1, GLI3, NTN1, VANGL2, VANGL1, MTRR, GLI1, NKX2-2, FGF8, MNX1, MTHFD1, HOXB1, NOG, OTX2, ISL1, ZIC2, PAX6, ACHE, FOLR1, ZIC3,
WNT3A, BMP4, FOXA2, B3GAT1, CELSR1, PTCH1, FERD3L, GLI2, FOXD3, PAX7, SPON1, OLIG2, CDH2, LMX1A, SMO, CHRD, PAX1, DBX2, HOXB4, SOX10, SELENOH, ZIC5, CECR2, TULP3, EN1,
NOTCH1, GRHL3, PAX2, MYF5, EN2, MYOD1, NEUROG2, TBX6, ZIC1, MSX1, FOLR2, GBX2, CITED2, HOXA2, SCRIB, ASCL1, FUZ, DBX1, HOXA3, MTHFD1L, CBS, HOXD4, FOXG1, FN1, HOXB9,
LMX1B, CNTN2, LEFTY2, GPR161, HOXC8, MSX2, NES, CDH7, RAB23, HOXB5, NEO1, MKS1, NEUROG1, CDH19, PRICKLE1, HOXB2, SLC19A1, SOX1, SNORD118, ROBO1, HOXA1, HOXB3, ZC3H6, FKBP8, LHX3,
NRCAM, ROBO3, SEC24B, ROBO2, FOXM1, SUFU, MAB21L1, SIM1, LBX1, ITPK1, KLF10, WNT6, FZD10, PDGFRA, OLIG1, MECOM, GRHL2, NKX1-1, TCN2, BCHE, PCDHB4, DLL1, GLB1, SOX9, FGF1,
PRTG, HECTD1, TBC1D30, FOXB1, PTF1A, EPHB3, SPON2, ALX1, IFT172, ADGRA2, ZIC4, BHMT2, BRD2, TAL2, CDX4, SHMT1, BHMT, UNC5A, NCAM1, SCUBE3, DVL2, DLX5, MYOG, TBC1D32, EMX2,
C2CD3, TFAP2A, DHFR, ZNF558, TNC, HOXB7, FZD6, SHROOM3, HOXB6, IRX6, PTK7, ARL13B, POU4F1, POU3F3, TMEM216, FZD1, TGFB1, LHX1, SEMA3A, AMBRA1, MYF6, NGF, PLXNA2, PITX2, RPGRIP1L,
GFAP, WNT8B, DMRT3, DVL1, BMP7, OLFM1, DISP1, SOX8, SIX3, CDON, SOX3, FAM53A, HMX2, EMX1, NAP1L2, INTS1, FRZB, PTP4A2, TH, HES5, NTF3, UNCX, NSUN6, REEP4, SOX2,
HOXA4, FOXRED1, UNC119B, LINGO3, CDH20, EFNB3, PITX3, MAFB, CDH4, SEMA4C, RHOB, FZD3, PLXDC2, NSUN4, NSUN3, WNT11, PRDM13, SFRP2, SEC24D, JARID2, CUBN, PHOX2A, MSGN1, LHX2, HOXB8,
DCC, BMPR1B, LRP6, TYR, NKX2-8, FRS3, RFX7, DTX4, CRIM1, SLC46A1, BMP2, PTER, CDH12, NKX2-1, PCMT1, MITF, PLXNB2, TAGLN2, NSUN7, UNC5C, CC2D2A, PCDH18, WNT3, LMCD1, DACT1,
HOXD10, SHROOM4, IRX3, FGF3, NKX6-2, IFT56, EPHA4, SPATA6, ODAD4, NEUROD4, LFNG, DAAM1, FGFR1, RARG, RXYLT1, NNAT, SLC25A21, DZIP1, MTHFS, GATA2, KIAA0586, LRCH4, HES1, PTCH2, TAMALIN,
THBS3, IFT46, IHH, ALX3, TLX3, HES6, SCRT2, ARX, DSCAM, TCTN2, SULF1, CDH9, SEMA6B, DES, PAX9, MYL10, IFT57, EFNB1, NEUROD1, SOX14, MEIS1, RBPJ, AVPR2, HMX3, SEMA3F,
POU3F4, TGFB2, HOXD3, GAS1, CDH11, POU3F2, CDH8, TP53, FST, CDH6, LRRTM4, MARCKSL1, TCP10L2, TBC1D7, GDF7, SESTD1, CTNNA2, MARCKS, NUMB, SHISA2, SEMA3B, LRRN1, TBX20, DPH5, METRN,
CRIP2, BMP1, VSX2, GPC6, PRICKLE2, CPNE4, MAB21L2, BMPR1A, CD44, FREM2, LRP2, CEND1, HMX1, ADAMTS20, TGIF2, GPC5, PRKACB, LMO1, RHOA, NRP2, EPHA7, OLIG3, THSD7A, RICTOR, WEE1,
RASSF7, FOXJ1, CDKL1, VCAN, SORBS3, TMEM67, FOXP2, RASSF9, LINGO2, SMAD5, DENND1A, POLA1, COL2A1, EFNA5, TCP10L3, SEC24A, SEC24C, OTX1, NUP50P1, PCDH11Y, RELN, KDM6B, WNT5A, TMEM100, GDF1,
KITLG, FZD9, SEMA3C, CRPPA, RBMS3, GJA1, ELAVL2, RAD54L2, SMARCA1, FGF2, HOXD11, B9D2, KLHL31, HHIP, PCDH11X, ST18, NUP50, SYNM, SPAG6, SOX4, RNF2, CDX2, WNT7B, BBS7, SRY,
KCTD13, PRKACA, WFIKKN1, HELT, PHACTR4, SHMT2, DYNC2LI1, FOXA1, FOLH1, CD320, ATP11C, FOXN4, NPAT, RASSF8, CDX1, GDNF, KCNJ9, PARD3, TJP1, FAT4, PARD6A, KCTD10, MDK, PCOLCE2, SIM2,
RGMA, ZBTB35, FGFR3, DSCC1, FGF4, MIR185, DDX54, KIF3A, FRAS1, PAFAH1B1, PCDH1, TRPM6, KIF3B, ADD3, FEV, B9D1, SLC25A32, SOX13, ANXA11, NID1, SKI, HDAC9, NAT1, NRP1, COPA,
ARL6IP1, NFASC, SDC2, VPS54, CCDC88C, TRIM61, OTP, RBP7, CHD7, LRRTM3, RAB40AL, HNF4A, NEFM, CRABP1, SMARCA4, INTU, LAMB2, TCN1, FGFR4, L1CAM, LIX1, IPMK, GSX1, RBP1, EFNA2,
FOLR3, DLX1, TCF7, SSX2B, NCAN, HES7, CASP3, GPC4, PAPPA, INS, ARHGAP19, IGSF8, IER5, EPB41L4A, PPM1E, HAND2, AHNAK, RASSF10, TGS1, DDX11L8, POMT1, H3-7, PTPRZ1, DNTT, H3-3B,
H3-3A, CRIPTO, EDNRB, SALL1, CLASP1, RRS1, NTN4, IFT52, SPTSSB, DAG1, RP2, ID2, ENPP2, TLE5, TYMS, TGFB3, PAX8, TLE4, FJX1, INHBB, ENO2, CDC42, LAMC1, ADD2, NSUN5,
LRRTM2, ATXN10, TRDMT1, ALDH1A2, DVL3, MCM8, DCX, STAG1, RARB, RET, SRPRB, PCGF2, HOXD13, SMAD6, PCNA, SLC22A17, NUAK2, HOXA9, EPHB2, MAPK9, NELFB, PCGF1, CDH1, SOX6, RPL30,
ALDH1L1, CDH18, LEF1, IZUMO1R, OCA2, LRRTM1, ZFP36L1, PLAGL1, SORCS2, ADAMTS14, BARX1, USP33, ADAM19, KIF3C, CLMP, NTNG1, CACTIN, MYH2, NKX6-3, NAT2, OPN4, GGH, ADAMTS9, SYP, LBX2,
CTNND1, TTBK2, SLC2A4RG, EDIL3, ENPP1, DRAXIN, STAM2, PELI1, CEP290, EP300, BARHL2, CHAT, RBP2, SFRP1, RNPS1, FABP7, CRB1, RFX2, TWIST1, LMNB1, LHX9, FOXH1, PPM1G, ISL2, NGFR,
WTAP, NR2F2, MYO1D, LYAR, HTR6, ELAVL4, WDR20, NR6A1, CRABP2, RNF139, SLC71A1, SGPL1, SIN3A, NEDD9, KDM6A, PCDH19, MTHFD2, PSMD13, PLP1, LZTS2, FGFR2, SYNJ2BP, GABARAPL2, FCGR1BP, GTF2I,
DBH, SC5D, MIR22, LGALS4, RFX4, TXN2, ELSPBP1, BDNF, GPC2, HAPLN1, BLOC1S2, CNTLN, SCUBE2, CDH15, CNTF, DCT, FTL, CTBP1, IER2, DDX11, DDX39A, BHLHE22, GADD45B, ZNF395, FTH1,
KIF7, HNF1B, VGLL3, CARM1, FICD, MEF2C, NAP1L4, NAP1L1, MYL1, VGLL2, PCDH12, ISM1, NECTIN1, CDKN1C, MAP3K4, NPAS1, PTGDS, TCF7L2, TWSG1, TBXT, CHRFAM7A, PLXNA1, ADA2, PRKCA, PCOLCE,
FOXP4, ARL3, PTPRB, NPAS3, SALL2, KDM4A, PLXNB1, NCKAP1, FYN, MANEAL, FGF19, RAB34, MYL3, UFD1, NSUN2, CAPRIN2, TLE2, BMP5, HNRNPA3, RBFOX3, ZP2, RIC8A, CRB2, CXCL12, GMNN,
PEMT, ACAN, REEP1, CDH10, FZD7, METTL13, GADD45A, ERBB4, KDM2B, MET, SMAD2, POU3F1, DSPP, PDCL3, NEUROG3, UCP2, SOD2, MEGF6, CCNG1, PKHD1, TSR1, GDF6, DLK1, BARX2, FGF22,
SMC2, KIR2DL3, FTO, FEZ1, COBL, GLIS2, YAP1, EPHB1, BANF1, NTNG2, PLXDC1, NR1D2, DAB2, NPHP4, PRSS12, CELSR2, DTNB, KCP, BTRC, PTPRM, LHX5, ANXA4, OSR2, PTPRU, ATP1A2,
NCK1, LEFTY1, MBTPS2, MEIS2, FERMT1, ANXA1, FERMT3, SCIN, FSTL1, CFHR1, FOXA3, INVS, PCDH15, LAMA5, CNP, ATP1A4, WNT5B, STIP1, SEBOX, EFNB2, SIX6, DTNA, TUBB, SDC3, TWIST2,
SPAST, NR1D1, CORIN, CCN3, KIF11, THBS4, ARHGAP35, CELSR3

Gene list: neural tube
A dorsal tubular structure in the vertebrate embryo formed by longitudinal folding of the neural plate and differentiating into the brain and spinal cord. (BRENDA Tissue and Enzyme Source Ontology, BTO_0001057)
